Organism: Mus musculus
Source: MSigDB 2026.2.Mm, Mammalian Phenotype Ontology

Members (6):
- Aldh1a2 (aldehyde dehydrogenase family 1, subfamily A2)
- Chrd (chordin)
- Gli2 (GLI-Kruppel family member GLI2)
- Hoxa3 (homeobox A3)
- Traf4 (TNF receptor associated factor 4)
- Wnt5a (WNT family member 5A)

Gene set: MP_SMALL_TRACHEA
reduced size of the tube descending from the larynx and branching into the right and left main bronchi
Exact source: MP:0004549
